# regulation of b cell proliferation

Organism: Homo sapiens
Source: Harmonizome dataset GO Biological Process Annotations 2015
Set type: biological process

Any process that modulates the frequency, rate or extent of B cell proliferation. (Gene Ontology, GO_0030888)

Genes (52):
ADA AHR ATM BCL2 BCL6 BST1 BTLA CARD11 CASP3 CD300A CD38 CD40 CD74 CD81 CDKN1A CHRNB2 CLCF1 CTLA4 GPR183 IKZF3 IL10 IL13 IL13RA1 IL2 IL21
IL4 IL5 IL7 IRS2 LYN MEF2C MIF MNDA MZB1 NCKAP1L NFATC2 PAWR PELI1 PRDM1 PTPRC RC3H1 SASH3 TICAM1 TIRAP TLR4 TNFRSF13B TNFRSF13C TNFRSF21 TNFRSF4 TNFSF13B
VAV3 WNT3A

Link: http://amigo.geneontology.org/amigo/term/GO:0030888
